GO term: hydrolase activity, acting on ester bonds
Species: Arabidopsis thaliana
Database: Gene Ontology annotations
Description: Catalysis of the hydrolysis of any ester bond.
Identifier: GO:0016788
Synonyms: esterase activity
Parent terms: is a hydrolase activity
Child terms with annotated genes: single-stranded DNA endonuclease activity (8); exonuclease activity (92); lipase activity (132); thiolester hydrolase activity (38); DNA endonuclease activity, producing 5'-phosphomonoesters (14); DNA endonuclease activity, producing 3'-phosphomonoesters (8); RNA endonuclease activity producing 5'-phosphomonoesters, hydrolytic mechanism (86); double-stranded RNA-specific ribonuclease activity (12); phosphoric ester hydrolase activity (405); flap endonuclease activity (11); carboxylic ester hydrolase activity (269); double-stranded DNA endonuclease activity (2)
Aspect: molecular function
Further genes annotated only to more specific terms: 808
Evidence codes: IBA biological aspect of ancestor; IDA direct assay; IEA electronic annotation

Genes annotated directly (14):
- GLY3 (glyoxalase II 3): enables, IDA PMID:18656261
- AT5G39220 (alpha/beta-Hydrolases superfamily protein): enables, IDA PMID:35639691
- MES7 (methyl esterase 7): enables, IDA PMID:18467465
- MES8 (methyl esterase 8): enables, IDA PMID:18467465
- MES18 (methyl esterase 18): enables, IDA PMID:18467465
- MES4 (methyl esterase 4): enables, IDA PMID:18467465
- MES10 (methylesterase): enables, IDA PMID:18467465
- MES17 (methyl esterase 17): enables, IDA PMID:18467465
- MES9 (methyl esterase 9): enables, IDA PMID:18467465
- MES1 (methyl esterase 1): enables, IDA PMID:18467465
- LTI78 (low-temperature-responsive protein 78 (LTI78) / desiccation-responsive protein 29A (RD29A)): enables, IDA PMID:40298460
- ACL (acetone-cyanohydrin lyase): enables, IDA PMID:18467465
- MES16 (methyl esterase 16): enables, IDA PMID:18467465
- MES3 (methyl esterase 3): enables, IDA PMID:18467465

Genes annotated directly: enables, IEA (141):
- ARAB-1 (GDSL-like Lipase/Acylhydrolase superfamily protein)
- AT1G06990 (GDSL-like Lipase/Acylhydrolase superfamily protein)
- AT1G09390 (GDSL-like Lipase/Acylhydrolase superfamily protein)
- AT1G18090 (5'-3' exonuclease family protein)
- AT1G18120 (miscRNA)
- AT1G18440 (Peptidyl-tRNA hydrolase family protein)
- AT1G20120 (GDSL-like Lipase/Acylhydrolase superfamily protein)
- AT1G20130 (GDSL-like Lipase/Acylhydrolase superfamily protein)
- AT1G20132 (GDSL-like Lipase/Acylhydrolase superfamily protein)
- AT1G20135 (GDSL-like Lipase/Acylhydrolase family protein)
- AT1G23500 (GDSL-like Lipase/Acylhydrolase superfamily protein)
- AT1G28570 (SGNH hydrolase-type esterase superfamily protein)
- AT1G28580 (GDSL-like Lipase/Acylhydrolase superfamily protein)
- AT1G28590 (GDSL-like Lipase/Acylhydrolase superfamily protein)
- AT1G28600 (GDSL-like Lipase/Acylhydrolase superfamily protein)
- AT1G28610 (GDSL-like Lipase/Acylhydrolase superfamily protein)
- AT1G28640 (GDSL-like Lipase/Acylhydrolase superfamily protein)
- AT1G28650 (GDSL-like Lipase/Acylhydrolase superfamily protein)
- AT1G28660 (GDSL-like Lipase/Acylhydrolase superfamily protein)
- AT1G29630 (5'-3' exonuclease family protein)
- AT1G29660 (GDSL-like Lipase/Acylhydrolase superfamily protein)
- AT1G29670 (GDSL-like Lipase/Acylhydrolase superfamily protein)
- AT1G31550 (GDSL-like Lipase/Acylhydrolase superfamily protein)
- AT1G33811 (GDSL-like Lipase/Acylhydrolase superfamily protein)
- AT1G48360 (zinc ion binding/nucleic acid binding/hydrolase)
- AT1G52191 (Thioesterase superfamily protein)
- AT1G54010 (GDSL-like Lipase/Acylhydrolase superfamily protein)
- AT1G54020 (GDSL-like Lipase/Acylhydrolase superfamily protein)
- AT1G54790 (GDSL-like Lipase/Acylhydrolase superfamily protein)
- AT1G56670 (GDSL-like Lipase/Acylhydrolase superfamily protein)
- AT1G58525 (GDSL-like lipase/acylhydrolase superfamily protein)
- AT1G58725 (GDSL-like Lipase/Acylhydrolase superfamily protein)
- AT1G59030 (GDSL-like Lipase/Acylhydrolase superfamily protein)
- AT1G59406 (GDSL-like Lipase/Acylhydrolase superfamily protein)
- AT1G71250 (GDSL-like Lipase/Acylhydrolase superfamily protein)
- AT1G71691 (GDSL-like Lipase/Acylhydrolase superfamily protein)
- AT1G73610 (GDSL-like Lipase/Acylhydrolase superfamily protein)
- AT1G74460 (GDSL-like Lipase/Acylhydrolase superfamily protein)
- AT1G75880 (SGNH hydrolase-type esterase superfamily protein)
- AT1G75890 (GDSL-like Lipase/Acylhydrolase superfamily protein)
- AT1G75900 (GDSL-like Lipase/Acylhydrolase superfamily protein)
- AT1G75920 (GDSL-like Lipase/Acylhydrolase superfamily protein)
- AT2G03980 (GDSL-like Lipase/Acylhydrolase superfamily protein)
- AT2G04020 (GDSL-like Lipase/Acylhydrolase superfamily protein)
- AT2G04570 (GDSL-like Lipase/Acylhydrolase superfamily protein)
- AT2G19010 (GDSL-like Lipase/Acylhydrolase superfamily protein)
- AT2G19050 (GDSL-like Lipase/Acylhydrolase superfamily protein)
- AT2G19060 (SGNH hydrolase-type esterase superfamily protein)
- AT2G23540 (GDSL-like Lipase/Acylhydrolase superfamily protein)
- AT2G24560 (GDSL-like Lipase/Acylhydrolase family protein)
- AT2G27360 (GDSL-like Lipase/Acylhydrolase superfamily protein)
- AT2G29590 (Thioesterase superfamily protein)
- AT2G30220 (GDSL-like Lipase/Acylhydrolase family protein)
- AT2G30310 (GDSL-like Lipase/Acylhydrolase family protein)
- AT2G31540 (GDSL-like Lipase/Acylhydrolase superfamily protein)
- AT2G31550 (SGNH hydrolase-type esterase superfamily protein)
- AT2G36325 (GDSL-like Lipase/Acylhydrolase superfamily protein)
- AT2G40250 (SGNH hydrolase-type esterase superfamily protein)
- AT2G42990 (GDSL-like Lipase/Acylhydrolase superfamily protein)
- AT3G03500 (TatD related DNase)
- AT3G05180 (GDSL-like Lipase/Acylhydrolase superfamily protein)
- AT3G09930 (GDSL-like Lipase/Acylhydrolase superfamily protein)
- AT3G14220 (GDSL-like Lipase/Acylhydrolase superfamily protein)
- AT3G14820 (GDSL-like Lipase/Acylhydrolase superfamily protein)
- AT3G16175 (Thioesterase superfamily protein)
- AT3G16370 (GDSL-like Lipase/Acylhydrolase superfamily protein)
- AT3G26430 (GDSL-like Lipase/Acylhydrolase superfamily protein)
- AT3G27325 (hydrolases, acting on ester bond)
- AT3G27950 (GDSL-like Lipase/Acylhydrolase superfamily protein)
- AT3G43550 (GDSL-like Lipase/Acylhydrolase superfamily protein)
- AT3G43570 (GDSL-like Lipase/Acylhydrolase superfamily protein)
- AT3G48460 (GDSL-like Lipase/Acylhydrolase superfamily protein)
- AT3G50400 (GDSL-like Lipase/Acylhydrolase superfamily protein)
- AT3G52390 (TatD related DNase)
- AT3G53100 (GDSL-like Lipase/Acylhydrolase superfamily protein)
- AT3G62280 (GDSL-like Lipase/Acylhydrolase superfamily protein)
- AT4G01130 (GDSL-like Lipase/Acylhydrolase superfamily protein)
- AT4G16230 (GDSL-like Lipase/Acylhydrolase superfamily protein)
- AT4G16233 (GDSL-like lipase/acylhydrolase superfamily protein)
- AT4G18970 (GDSL-like Lipase/Acylhydrolase superfamily protein)
- AT4G26790 (GDSL-like Lipase/Acylhydrolase superfamily protein)
- AT4G28780 (GDSL-like Lipase/Acylhydrolase superfamily protein)
- AT5G03590 (GDSL-like Lipase/Acylhydrolase superfamily protein)
- AT5G03600 (SGNH hydrolase-type esterase superfamily protein)
- AT5G03610 (GDSL-like Lipase/Acylhydrolase superfamily protein)
- AT5G03810 (GDSL-like Lipase/Acylhydrolase family protein)
- AT5G03820 (GDSL-like Lipase/Acylhydrolase family protein)
- AT5G03980 (SGNH hydrolase-type esterase superfamily protein)
- AT5G08460 (GDSL-like Lipase/Acylhydrolase superfamily protein)
- AT5G14450 (GDSL-like Lipase/Acylhydrolase superfamily protein)
- AT5G16140 (Peptidyl-tRNA hydrolase family protein)
- AT5G17570 (TatD related DNase)
- AT5G17670 (alpha/beta-Hydrolases superfamily protein)
- AT5G18430 (GDSL-like Lipase/Acylhydrolase superfamily protein)
- AT5G19830 (Peptidyl-tRNA hydrolase family protein)
- AT5G22810 (GDSL-like lipase/acylhydrolase superfamily protein)
- AT5G26680 (5'-3' exonuclease family protein)
- AT5G33370 (GDSL-like Lipase/Acylhydrolase superfamily protein)
- AT5G37690 (SGNH hydrolase-type esterase superfamily protein)
- AT5G38290 (Peptidyl-tRNA hydrolase family protein)
- AT5G41890 (GDSL-like Lipase/Acylhydrolase superfamily protein)
- AT5G42170 (SGNH hydrolase-type esterase superfamily protein)
- AT5G45670 (GDSL-like Lipase/Acylhydrolase superfamily protein)
- AT5G45910 (GDSL-like Lipase/Acylhydrolase superfamily protein)
- AT5G45950 (GDSL-like Lipase/Acylhydrolase superfamily protein)
- AT5G45960 (GDSL-like Lipase/Acylhydrolase superfamily protein)
- AT5G55050 (GDSL-like Lipase/Acylhydrolase superfamily protein)
- AT5G63170 (GDSL-like Lipase/Acylhydrolase superfamily protein)
- BFN1 (bifunctional nuclease i)
- CDEF1 (GDSL-like Lipase/Acylhydrolase superfamily protein)
- DBR1 (debranching enzyme 1)
- ENDO2 (endonuclease 2)
- ENDO3 (endonuclease 3)
- ENDO4 (endonuclease 4)
- ENDO5 (endonuclease 5)
- ESM1 (GDSL-like lipase/acylhydrolase superfamily protein)
- EXL4
- EXL6
- FXG1 (alpha-fucosidase 1)
- GEK1 (D-aminoacyl-tRNA deacylase)
- GLIP1 (GDSL lipase 1)
- GLIP2 (GDSL-motif lipase 2)
- GLIP3 (GDSL-motif lipase 3)
- GLIP4 (GDSL-motif lipase 4)
- GLIP5 (GDSL-motif lipase 5)
- GLIP6 (GDSL-motif lipase/hydrolase 6)
- GLIP7 (GDSL-motif lipase 7)
- GLL22 (GDSL-like Lipase/Acylhydrolase superfamily protein)
- LIP1
- LTL1 (Li-tolerant lipase 1)
- MPL1 (Myzus persicae-induced lipase 1)
- MVP1 (GDSL-like Lipase/Acylhydrolase superfamily protein)
- NPC1 (non-specific phospholipase C1)
- NPC2 (non-specific phospholipase C2)
- NPC3 (non-specific phospholipase C3)
- NPC4 (non-specific phospholipase C4)
- NPC5 (non-specific phospholipase C5)
- NPC6 (non-specific phospholipase C6)
- RXF26 (GDSL-like Lipase/Acylhydrolase family protein)
- SFGH (S-formylglutathione hydrolase)
- UVH3 (5'-3' exonuclease family protein)

Genes annotated directly: enables, IBA (6):
- PAP29 (purple acid phosphatase 29)
- AT5G62130 (Per1-like family protein)
- AT1G16560 (Per1-like family protein)
- PAP16 (purple acid phosphatase 16)
- PAP14 (purple acid phosphatase 14)
- PAP28 (purple acid phosphatase 28)

Genes annotated directly: enables, IEA; IBA (4):
AT2G38180 AT3G11210 AT5G45920 AT5G62930
